GO term: actin filament organization
Species: Candida tropicalis MYA-3404
Database: Gene Ontology annotations
Description: A process that is carried out at the cellular level which results in the assembly, arrangement of constituent parts, or disassembly of cytoskeletal structures comprising actin filaments. Includes processes that control the spatial distribution of actin filaments, such as organizing filaments into meshworks, bundles, or other structures, as by cross-linking.
Identifier: GO:0007015
Synonyms: actin filament organisation
Parent terms: is a supramolecular fiber organization; part of actin cytoskeleton organization
Child terms with annotated genes: actin polymerization or depolymerization (2)
Aspect: biological process
Evidence codes: IEA electronic annotation

Genes annotated directly (3):
- SLA2 (Sla2p): acts upstream of or within, IEA
- BUD2 (Bud2p): acts upstream of or within, IEA
- END3 (End3p): acts upstream of or within, IEA

Further genes annotated to more specific terms (2):
PFY1 ARC19
